Organism: Mus musculus
Source: miEAA, GO Annotations indirect mature

microRNAs (12):
- mmu-miR-466n-5p
- mmu-miR-466i-5p
- mmu-miR-466l-5p
- mmu-miR-466h-5p
- mmu-miR-466k
- mmu-miR-326-3p
- mmu-miR-466d-5p
- mmu-miR-125b-5p
- mmu-miR-466j
- mmu-miR-669m-5p
- mmu-miR-466m-5p
- mmu-miR-324-5p

microRNA set: regulation of heart morphogenesis (GO:2000826)
